Kinase: SCYL1 (SCY1 like pseudokinase 1)
Organism: Homo sapiens
Source: KEA3, prePPI library
Content: binding partners predicted by PrePPI

Interacting proteins (368):
PTBP1, NEK6, CRTC3, AKT1, PREB, TRIM28, YWHAZ, OXSR1, TNK2, MAP3K8, SEC24A, CAMKV, FGFR2, MKNK1, GRK6, CAMKK1, MAPK6, KIF1C, CSNK1G1, AP1M1, MAST2, HCK, VARS1, AMHR2, PSMD2,
KALRN, YKT6, COPG1, STK11, MMS19, MAP3K4, TSC2, HTT, ARF1, CSNK1A1L, COPE, SHC1, GAB2, SRPK1, MAPKAPK5, PDPK1, MYLK3, AP2A1, CALR, MAP2K2, CIT, ABL2, DAPK3, CPNE7, GABARAP,
NR1H2, SOCS1, ARCN1, SCAMP2, MAP3K2, COG3, MAP3K10, XPO1, AP2B1, RIPK3, EPN1, TRIB3, MAP3K19, PLK1, ERN2, PAK4, MUSK, GOLGA3, AAK1, PRKAR1B, CSNK2A3, COQ8A, GNB2, TSSK1B, AURKA,
TRIB1, CDK5R1, PRKACB, COG4, SEC24C, PRKCG, MAP4K1, DCLK2, YWHAE, CSNK1G2, ADCK2, EPHA10, DYRK3, CCNF, RIOK3, TAOK3, PAK1, ARRB1, MAP4K3, LMNA, IRAK1, PRKCD, VAV1, PLK3, TAOK1,
CD93, PPP1R12C, YWHAB, RXRA, RARA, HSP90AB1, RAF1, CDK16, TAPBP, COPG2, PRKG2, NFKBIB, PI4KB, MAP3K11, SCYL2, PRKG1, YWHAH, STUB1, CSK, MAPK7, JAK2, PRKACA, ADCK5, PRKCI, PRKACG,
BRAF, MINK1, HDAC1, NOTCH1, MATK, MAP2K5, LIMK1, CSNK1E, BAG3, CDK11A, ADCK1, GBF1, CSNK1G3, MYLK, PRKD1, MAP3K6, VPS4A, HSF1, SCAMP3, NEK8, CSNK2A1, CCNB1, STK35, PPP1CA, DGKZ,
NEK9, MAPK4, PTK2, NAPA, ILK, CDC37, PRKAR2B, PRKCQ, HIPK4, ACVR1C, COIL, PICK1, GSK3B, ELAVL1, BTRC, CDK4, CAMK1, JAK1, STK4, CCNQ, NFKB2, ARRB2, MAP2K7, PDPK2P, STRN4,
MKNK2, MAP2K3, MTOR, PLCB3, SCFD1, CDK11B, ARAF, MAP3K21, UNC45A, CSNK2A2, RPS6KB2, MAPK12, ACVR2B, CILK1, PAK2, MAST1, CCNY, PACS1, GORAB, USE1, RER1, ARFGAP1, CCND1, COPB2, ACTR1B,
CABLES2, CCND3, PRKCZ, COPA, STAT5A, CALU, PTPN11, COG7, CDKL4, GRB2, PKDCC, CNPPD1, SPTY2D1, AP2A2, RPS6KA1, STK24, ASB6, CDK5, RAB8A, STX4, CCNK, SEC13, PRKCSH, AP3D1, MARK2,
PSKH2, CCNT1, PRKCA, GNB1, INTS1, SNRK, PIM1, PKM, HSPA8, NRBP1, PIM3, CDK9, MAPK3, BLOC1S1, CHEK1, PNCK, TSSK4, COPB1, CSNK1D, APP, GRK1, MAST4, TMEM17, FYN, POLA2,
CTDP1, CDK2, CAMKK2, MAP4K2, PRKD3, SEC31A, RIPK1, MARK4, RAB1B, MAPK1, PPP1R16A, DCLK1, PKN3, PXK, STAT1, VCP, NTRK1, SPEG, TAOK2, EGFR, TRAF2, TSSK6, PIN1, TSSK2, PRKD2,
MAP3K5, NUAK1, FES, NEK4, YIF1A, SCYL1, SFN, CAPN1, PRKAR2A, NPR1, VAV2, CLTC, MAP3K3, HGS, PRKCE, AKT2, PKN1, RPS6KA4, SRPK2, EP300, STK3, MYC, REST, CHD1L, NIM1K,
FLNA, RPS6KB1, CDC25A, ABL1, XPO7, IKBKE, CCNA2, MAPK11, DVL3, PRKAA1, EIF2AK1, SQSTM1, TSSK3, SOCS3, HSP90AA1, DIPK1B, LATS2, POLR2A, CTDSPL2, PRKCB, MAP3K7, LIMK2, LRRK1, SIRT1, CCNYL1,
ESR1, CDKL2, RET, YWHAG, GRK2, PSKH1, STK25, MAK, RAB6B, CDKN2A, COPZ1, GRK5, PHKG2, ATM, CCNE1, LYN, CCNP, INPPL1, MAPK8IP3, MARK3, CCNG1, HSPA5, GNAI2, DNM2, NDUFA9,
AP1B1, RBM10, TESK1, CDC42BPG, YWHAQ, KSR1, NRBP2, CWC27, GSK3A, MAPKAPK2, NEK3, BMX, ULK1, MAPK14, MAST3, GNAS, COG1, SRC
